cellular response to exogenous dsrna
Homo sapiens, Harmonizome dataset GO Biological Process Annotations 2015

Any process that results in a change in state or activity of a cell (in terms of movement, secretion, enzyme production, gene expression, etc.) as a result of an exogenous double-stranded RNA stimulus. (Gene Ontology, GO_0071360)

Link: http://amigo.geneontology.org/amigo/term/GO:0071360
Set type: biological process

Genes (8):
CGAS IFIT1 IFNB1 MAVS MUL1 RALB STING1 TLR3
